Organism: Homo sapiens
Source: ChEA3 tissue library, ovary
Content: genes co-expressed with the factor in samples of this tissue

Co-expressed genes (300):
SLC25A1P3, RP11-349A22.2, SOST, SHH, CCDC188, NEU2, RP11-528A10.1, OR4K3, DNM1P30, RP11-96L14.8, RP1-20N18.4, RP11-497J7.2, IPPKP1, RABEPKP1, OR8A2P, GS1-388B5.4, MTCYBP11, RP11-475I24.7, RCC2P5, PSMC1P6, AC079781.8, RPS4XP4, SPMIP9, OR11Q1P, PES1P1,
MTCO1P54, ABCD1P4, PROKR1, ABC7-481722F1.1, LMAN1L, RP11-640N20.6, RP11-440I14.4, OR5L1, OR6N1, RP4-614C10.5, FAM234A, OPN1MW, CHRNA3, DUX4L34, KRT19P3, RP11-74E24.2, KCNK16, AC017104.4, ASS1P4, ANKRD54P1, RP11-545A16.3, ARL2BPP3, IGSF21, BNIP3P20, EIF4BP8,
RP4-791K14.2, RBPMS2P1, FKBP4P7, RP11-261C10.7, RP11-529H20.3, TMEM74B, ACP7, RP11-298C3.2, FAM222A, LRIT2, HSDL1, RP11-12M9.3, CACNG2, HSPB9, RP11-1166P10.6, AC004899.3, PPP1R26P4, RP11-30M20.1, ERICH4, PABPC1P13, AC125238.3, TUBBP6, RP11-356O24.1, RP11-434I12.5, RP5-988G15.1,
RP11-46I1.2, TSGA10IP, ARHGAP36, RP11-167N4.5, AMZ2P1, H2BC16P, CEACAMP11, PLN, TSPY5P, CTD-2550O8.7, FAM186B, RP11-402P6.9, GRIN1, TPT1P12, MAPK8IP2, MAPK14, RP11-109P14.2, CTRB2, ADH5P3, IGKV1D-12, ST8SIA3, SLC22A12, AC020983.5, CAPN15, PSAT1P4,
NACA2, FCER2, RP11-292B8.2, UNGP3, RPL26P19, MRPL9P1, BRINP1, RPL19P20, SIX6, INKA2, BRI3P1, MICOS10-NBL1, RP11-638L3.4, RP11-345J4.3, UBE2QL1, AC068491.3, AC000077.2, RP11-552J9.14, EEF1B2P7, PCGF6, GPR20, RP11-820K3.2, CTB-180A7.8, LGI3, RP11-325L12.3,
OR1F12P, TPRN, GS1-590J6.2, HSFX2, PKD2, RP11-670N15.2, LARP1BP2, AUH, DLGAP4, AC090283.3, REG4, FTLP10, FAM24A, IL40, GSTP1P1, PPP6R1, MTCO2P8, INSRR, KLK2, HOXC4, AP000593.5, EIF4A2P5, TRGV9, NARS1P2, OR8B3,
RP11-644F5.12, RPGR, CH17-125A10.1, AC004840.8, KCNC1, RPL7P22, NLK, CGB1, NANOGP7, ZKSCAN7, LPAR5, RP11-164C12.1, TMBIM7P, FAM27E2, RP11-475I24.9, CD300LG, ST3GAL1P1, RP11-347C12.3, ZBTB4, POLR2J4, C5AR2, TAAR8, ZGPAT, NOTO, YBX1P4,
RP11-76E16.2, PRSS40A, OR4A21P, DAGLA, RAB15, PRAMENP, PPARGC1B, RBM8B, RP11-128B16.5, AP002884.2, DNAAF6, CDH26, TMIE, TRIM56, RAB5B, HAND2, AC064836.3, GM2AP1, HLA-DPA2, AC112497.1, ALG1L2, BRD7P6, RP11-505K1.1, RNF113B, HRH2,
LTO1, TECPR2, H4C10P, CDCP2, RP11-552E4.5, AC136289.1, AC002985.3, RP11-496I2.7, APLN, RNFT2, RPL5P1, RP11-542C16.2, RP11-747H12.4, CD248, RP11-10D7.5, RP11-496I2.4, RP11-697E2.12, RP11-402L1.12, OR9G9, RIPPLY1, PPFIBP2, DDX3P3, RLN1, CLCP1, RP11-86K22.1,
PRR9, RP3-382I10.3, CNPY4, RP3-359N14.1, AC009014.3, NHLRC4, RP11-434D2.9, RAD54L2, RP11-644F5.15, SLC25A44, RP11-390K5.1, RP11-56P9.10, VWFP1, CTB-60B18.23, ARID5A, FOXA1, RP11-81A22.5, RP11-56P9.8, PRUNE1P1, ACTR3BP6, FMN1, LYPLA2P2, MICOS10P4, RP11-812E19.14, OR4F16,
OR4F29, CRX, RP11-214N16.2, GARIN5A, A4GALT, CCL15, EPHA6, RPL12P45, CERKL, IGKV2OR22-4, CH17-60O17.7, TNR, ETV7, RP11-736N17.11, ALOXE3, C22orf15, NRTN, ABC7-42418200C9.1, PRKACG, RP11-54D18.2, RP11-73M18.11, ZBTB45P1, CCNB3P1, NMUR1, ZNF677,
POM121B, FEZ1, BLACE, CA8, ABCG4, KRT18P16, FRMD3, AGAP13P, ADRA1D, RP11-798K23.3, IGSF1, SYBU, MAP3K11, CTD-2542C24.2, GLI2, HOXD13, TMEM231, COMMD5, RPL34P26, AL353662.1, HEYL, C1QTNF4, HOXC6, AP1B1, ARMC3

Transcription factor: LHX5 (LIM homeobox 5)
